Organism: Homo sapiens
Source: Harmonizome dataset Reactome Pathways 2014
Set type: pathway

Genes (11):
B2M CTSL CTSS CTSV HLA-A HLA-B HLA-C HLA-E HLA-F HLA-G LNPEP

Gene list: Endosomal/Vacuolar pathway
Link: http://www.reactome.org/PathwayBrowser/#/R-HSA-1236977
